mmu-miR-6962-5p
Mus musculus, DIANA-TarBase v9

Targets supported by HITS-CLIP (4):
Tnrc6a, Pag1, Yeats2, Tbl1xr1
